Organism: Homo sapiens
Source: Orphanet rare diseases and associated genes

Associated genes (1):
- COG4 (component of oligomeric golgi complex 4): disease-causing germline mutation(s), PMID:20301507

Disease: COG4-CDG
COG4-CDG is an extremely rare form of CDG syndrome characterized clinically in the single reported case to date by seizures, some dysmorphic features, axial hypotonia, slight peripheral hypertonia and hyperreflexia.
Identifier: ORPHA:263501
Parent terms: is a Defect in conserved oligomeric Golgi complex; is a Congenital disorder of glycosylation with epilepsy as a major feature; is a Rare syndromic intellectual disability without multiple congenital anomalies/dysmorphic syndrome; is a Congenital disorder of glycosylation with hepatic involvement
